GO term: positive regulation of receptor signaling pathway via STAT
Species: Sus scrofa
Database: Gene Ontology annotations
Description: Any process that activates or increases the frequency, rate or extent of receptor signaling pathway via STAT.
Identifier: GO:1904894
Synonyms: positive regulation of kinase activated-STAT cascade; positive regulation of kinase-STAT cascade; positive regulation of STAT signalling pathway; up regulation of kinase activated-STAT cascade; up regulation of kinase-STAT cascade; up regulation of STAT cascade
Parent terms: is a positive regulation of signal transduction; is a regulation of receptor signaling pathway via STAT
Regulates: positively regulates cell surface receptor signaling pathway via STAT
Child terms with annotated genes: positive regulation of receptor signaling pathway via JAK-STAT (26)
Aspect: biological process
Evidence codes: IEA electronic annotation; ISS sequence or structural similarity

Genes annotated directly (1):
- IL6 (interleukin 6): involved in, ISS

Genes annotated directly: involved in, IEA (6):
NLK, IL7R, NMI, TGFB1, MGAT5, LIF

Further genes annotated to more specific terms (24):
- A0A8W4FK06
- CAMK2A (calcium/calmodulin dependent protein kinase II alpha)
- CYP1B1 (cytochrome P450 family 1 subfamily B member 1)
- EP300 (E1A binding protein p300)
- ERBB4 (erb-b2 receptor tyrosine kinase 4)
- GH1 (growth hormone 1)
- GHR (growth hormone receptor)
- HES1 (hes family bHLH transcription factor 1)
- HES5 (hes family bHLH transcription factor 5)
- IL10 (interleukin 10)
- IL10RA (interleukin 10 receptor subunit alpha)
- IL10RB (interleukin 10 receptor subunit beta)
- IL26 (interleukin 26)
- IL29 (interleukin 29 (interferon, lambda 1))
- IL4 (interleukin 4)
- IL5 (interleukin 5)
- JAK2 (Janus kinase 2)
- KIT (KIT proto-oncogene, receptor tyrosine kinase)
- LEP (leptin)
- LOC100620339 (colony stimulating factor 2 receptor subunit alpha)
- NOTCH1 (notch receptor 1)
- PRL (prolactin)
- USP1 (ubiquitin specific peptidase 1)
- WDR48 (WD repeat domain 48)
